Organism: Mus musculus
Source: miEAA, miRWalk GO mature

microRNAs (29):
mmu-let-7b-5p mmu-miR-124-3p mmu-miR-127-5p mmu-miR-136-5p mmu-miR-149-5p mmu-miR-15a-5p mmu-miR-17-5p mmu-miR-181a-5p mmu-miR-190a-5p mmu-miR-22-3p mmu-miR-223-3p mmu-miR-24-3p mmu-miR-26a-5p mmu-miR-297a-5p mmu-miR-301b-3p mmu-miR-30e-5p mmu-miR-324-3p mmu-miR-340-5p mmu-miR-34b-5p mmu-miR-362-5p mmu-miR-411-3p mmu-miR-425-5p mmu-miR-470-5p mmu-miR-503-5p mmu-miR-541-5p
mmu-miR-758-3p mmu-miR-7b-5p mmu-miR-9-5p mmu-miR-92a-3p

microRNA set: GO0043204 perikaryon
